hydrolase activity, hydrolyzing N-glycosyl compounds
Aspergillus nidulans FGSC A4, Gene Ontology annotations

Catalysis of the hydrolysis of any N-glycosyl bond.

Identifier: GO:0016799
Parent terms: is a hydrolase activity, acting on glycosyl bonds
Child terms with annotated genes: purine nucleosidase activity (2); DNA N-glycosylase activity (7); NADP+ nucleosidase activity (1); ribosylpyrimidine nucleosidase activity (1); cytokinin riboside 5'-monophosphate phosphoribohydrolase activity (2); ADP-ribosylserine-[protein] hydrolase activity (1)
Aspect: molecular function
Evidence codes: IEA electronic annotation

Genes annotated directly: enables, IEA (6):
ANIA_00711, ANIA_01115, ANIA_03629, ANIA_04075, ANIA_07383, ANIA_07435

Further genes annotated to more specific terms (10):
- ANIA_10840 (endonuclease III domain-containing protein)
- ANIA_02451 (queuosine 5'-phosphate N-glycosylase/hydrolase)
- ANIA_05353 (TNT domain-containing protein)
- ANIA_06682 (8-oxoguanine glycosylase OGG1)
- ANIA_04010 (ADP-ribosylglycohydrolase family protein)
- alkA (DNA-3-methyladenine glycosylase II)
- ANIA_05479 (mismatch-specific DNA-glycosylase)
- ANIA_10978 (endonuclease III domain-containing protein)
- ANIA_06548 (LOG family protein)
- ANIA_07925 (LOG family protein)
